microRNA set: melanosome (GO:0042470)
Species: Homo sapiens
Database: miEAA, GO Annotations indirect mature

microRNAs (493):
hsa-let-7a-5p, hsa-let-7b-5p, hsa-let-7c-5p, hsa-miR-1-3p, hsa-miR-103a-3p, hsa-miR-106a-3p, hsa-miR-1180-3p, hsa-miR-1183, hsa-miR-122-3p, hsa-miR-122-5p, hsa-miR-1227-3p, hsa-miR-1228-3p, hsa-miR-122b-3p, hsa-miR-1233-5p, hsa-miR-1236-5p, hsa-miR-124-3p, hsa-miR-1245a, hsa-miR-1265, hsa-miR-1273h-5p, hsa-miR-1281, hsa-miR-1285-5p, hsa-miR-1287-5p, hsa-miR-1289, hsa-miR-129-5p, hsa-miR-1297,
hsa-miR-1303, hsa-miR-1304-3p, hsa-miR-1304-5p, hsa-miR-1305, hsa-miR-1307-3p, hsa-miR-130a-3p, hsa-miR-130b-3p, hsa-miR-134-5p, hsa-miR-1343-3p, hsa-miR-141-5p, hsa-miR-143-3p, hsa-miR-144-3p, hsa-miR-144-5p, hsa-miR-145-5p, hsa-miR-1470, hsa-miR-148b-3p, hsa-miR-149-3p, hsa-miR-150-5p, hsa-miR-153-5p, hsa-miR-155-5p, hsa-miR-15a-5p, hsa-miR-15b-5p, hsa-miR-16-5p, hsa-miR-17-3p, hsa-miR-181c-3p,
hsa-miR-182-3p, hsa-miR-1827, hsa-miR-185-5p, hsa-miR-186-3p, hsa-miR-1908-5p, hsa-miR-191-5p, hsa-miR-1910-3p, hsa-miR-1915-3p, hsa-miR-192-5p, hsa-miR-193a-3p, hsa-miR-193b-3p, hsa-miR-193b-5p, hsa-miR-195-5p, hsa-miR-196a-5p, hsa-miR-1976, hsa-miR-198, hsa-miR-199a-3p, hsa-miR-199a-5p, hsa-miR-19b-3p, hsa-miR-200c-5p, hsa-miR-204-5p, hsa-miR-2054, hsa-miR-21-3p, hsa-miR-2115-5p, hsa-miR-2116-3p,
hsa-miR-212-5p, hsa-miR-215-5p, hsa-miR-218-5p, hsa-miR-223-5p, hsa-miR-2276-3p, hsa-miR-2355-5p, hsa-miR-23a-5p, hsa-miR-23b-5p, hsa-miR-24-3p, hsa-miR-2467-3p, hsa-miR-25-3p, hsa-miR-26a-5p, hsa-miR-26b-5p, hsa-miR-297, hsa-miR-299-3p, hsa-miR-301a-3p, hsa-miR-301b-3p, hsa-miR-302b-5p, hsa-miR-302d-5p, hsa-miR-302f, hsa-miR-3064-3p, hsa-miR-30a-5p, hsa-miR-30b-3p, hsa-miR-30c-1-3p, hsa-miR-30c-2-3p,
hsa-miR-30c-5p, hsa-miR-31-5p, hsa-miR-3120-3p, hsa-miR-3120-5p, hsa-miR-3122, hsa-miR-3124-3p, hsa-miR-3125, hsa-miR-3130-3p, hsa-miR-3135b, hsa-miR-3140-3p, hsa-miR-3147, hsa-miR-3157-5p, hsa-miR-3160-3p, hsa-miR-3161, hsa-miR-3163, hsa-miR-3170, hsa-miR-3183, hsa-miR-3187-3p, hsa-miR-3190-5p, hsa-miR-3192-5p, hsa-miR-3198, hsa-miR-32-5p, hsa-miR-320a-3p, hsa-miR-328-3p, hsa-miR-330-5p,
hsa-miR-335-3p, hsa-miR-335-5p, hsa-miR-338-3p, hsa-miR-339-5p, hsa-miR-342-3p, hsa-miR-34a-5p, hsa-miR-34b-3p, hsa-miR-34c-5p, hsa-miR-3605-5p, hsa-miR-361-3p, hsa-miR-3612, hsa-miR-3613-3p, hsa-miR-3614-5p, hsa-miR-3616-5p, hsa-miR-3622b-5p, hsa-miR-363-3p, hsa-miR-363-5p, hsa-miR-3650, hsa-miR-3652, hsa-miR-365a-5p, hsa-miR-365b-5p, hsa-miR-3662, hsa-miR-3663-5p, hsa-miR-3664-5p, hsa-miR-3666,
hsa-miR-3667-3p, hsa-miR-3668, hsa-miR-367-3p, hsa-miR-3672, hsa-miR-3680-3p, hsa-miR-3689a-3p, hsa-miR-3689b-3p, hsa-miR-3689c, hsa-miR-369-3p, hsa-miR-371a-5p, hsa-miR-371b-5p, hsa-miR-372-5p, hsa-miR-373-5p, hsa-miR-374a-5p, hsa-miR-374b-5p, hsa-miR-375-3p, hsa-miR-377-5p, hsa-miR-382-3p, hsa-miR-383-3p, hsa-miR-3913-5p, hsa-miR-3914, hsa-miR-3916, hsa-miR-3919, hsa-miR-3925-5p, hsa-miR-3929,
hsa-miR-3934-3p, hsa-miR-3939, hsa-miR-3977, hsa-miR-411-5p, hsa-miR-424-5p, hsa-miR-4252, hsa-miR-4257, hsa-miR-4261, hsa-miR-4272, hsa-miR-4275, hsa-miR-4279, hsa-miR-4280, hsa-miR-4284, hsa-miR-4287, hsa-miR-4294, hsa-miR-4295, hsa-miR-4306, hsa-miR-4309, hsa-miR-4325, hsa-miR-4425, hsa-miR-4430, hsa-miR-4432, hsa-miR-4433b-5p, hsa-miR-4436a, hsa-miR-4443,
hsa-miR-4455, hsa-miR-4465, hsa-miR-4477b, hsa-miR-4478, hsa-miR-4485-5p, hsa-miR-4487, hsa-miR-4491, hsa-miR-4496, hsa-miR-4497, hsa-miR-449a, hsa-miR-449b-5p, hsa-miR-450a-1-3p, hsa-miR-450b-3p, hsa-miR-450b-5p, hsa-miR-4522, hsa-miR-4524a-3p, hsa-miR-4524a-5p, hsa-miR-4524b-5p, hsa-miR-4529-5p, hsa-miR-4531, hsa-miR-454-3p, hsa-miR-455-3p, hsa-miR-4635, hsa-miR-4638-5p, hsa-miR-4644,
hsa-miR-4645-3p, hsa-miR-4646-3p, hsa-miR-4648, hsa-miR-4649-3p, hsa-miR-4651, hsa-miR-4652-5p, hsa-miR-4654, hsa-miR-4657, hsa-miR-4667-3p, hsa-miR-4668-3p, hsa-miR-4680-5p, hsa-miR-4685-3p, hsa-miR-4691-3p, hsa-miR-4691-5p, hsa-miR-4695-5p, hsa-miR-4706, hsa-miR-4708-5p, hsa-miR-4712-3p, hsa-miR-4714-3p, hsa-miR-4720-3p, hsa-miR-4722-3p, hsa-miR-4723-3p, hsa-miR-4724-3p, hsa-miR-4726-3p, hsa-miR-4728-5p,
hsa-miR-4733-5p, hsa-miR-4742-5p, hsa-miR-4747-5p, hsa-miR-4749-5p, hsa-miR-4753-5p, hsa-miR-4756-3p, hsa-miR-4764-5p, hsa-miR-4765, hsa-miR-4769-5p, hsa-miR-4770, hsa-miR-4772-3p, hsa-miR-4775, hsa-miR-4777-5p, hsa-miR-4795-5p, hsa-miR-4797-5p, hsa-miR-4804-3p, hsa-miR-484, hsa-miR-486-3p, hsa-miR-488-5p, hsa-miR-490-3p, hsa-miR-497-5p, hsa-miR-499a-5p, hsa-miR-5000-3p, hsa-miR-5003-3p, hsa-miR-5007-5p,
hsa-miR-500a-5p, hsa-miR-503-5p, hsa-miR-504-3p, hsa-miR-506-3p, hsa-miR-506-5p, hsa-miR-507, hsa-miR-5088-3p, hsa-miR-5089-5p, hsa-miR-511-3p, hsa-miR-515-5p, hsa-miR-516a-3p, hsa-miR-516b-3p, hsa-miR-5189-3p, hsa-miR-518d-5p, hsa-miR-518e-5p, hsa-miR-518f-5p, hsa-miR-5192, hsa-miR-5195-5p, hsa-miR-5196-5p, hsa-miR-519a-5p, hsa-miR-519b-5p, hsa-miR-519c-5p, hsa-miR-519d-5p, hsa-miR-519e-5p, hsa-miR-520c-5p,
hsa-miR-522-5p, hsa-miR-523-5p, hsa-miR-526a-5p, hsa-miR-539-5p, hsa-miR-545-3p, hsa-miR-545-5p, hsa-miR-548a-5p, hsa-miR-548ab, hsa-miR-548ad-5p, hsa-miR-548ae-5p, hsa-miR-548ak, hsa-miR-548am-5p, hsa-miR-548an, hsa-miR-548ap-5p, hsa-miR-548aq-5p, hsa-miR-548ar-5p, hsa-miR-548as-5p, hsa-miR-548au-5p, hsa-miR-548av-5p, hsa-miR-548ay-5p, hsa-miR-548az-5p, hsa-miR-548b-5p, hsa-miR-548bb-5p, hsa-miR-548c-5p, hsa-miR-548d-5p,
hsa-miR-548h-5p, hsa-miR-548i, hsa-miR-548j-5p, hsa-miR-548k, hsa-miR-548l, hsa-miR-548o-5p, hsa-miR-548p, hsa-miR-548t-5p, hsa-miR-548w, hsa-miR-548y, hsa-miR-550a-3p, hsa-miR-552-3p, hsa-miR-552-5p, hsa-miR-557, hsa-miR-5571-5p, hsa-miR-558, hsa-miR-5586-3p, hsa-miR-559, hsa-miR-562, hsa-miR-567, hsa-miR-5692b, hsa-miR-5692c, hsa-miR-5693, hsa-miR-5695, hsa-miR-5697,
hsa-miR-573, hsa-miR-574-5p, hsa-miR-580-5p, hsa-miR-582-3p, hsa-miR-582-5p, hsa-miR-583, hsa-miR-589-5p, hsa-miR-590-3p, hsa-miR-599, hsa-miR-603, hsa-miR-608, hsa-miR-6086, hsa-miR-6088, hsa-miR-6089, hsa-miR-6124, hsa-miR-6131, hsa-miR-6134, hsa-miR-615-3p, hsa-miR-616-5p, hsa-miR-642a-5p, hsa-miR-646, hsa-miR-649, hsa-miR-6499-3p, hsa-miR-650, hsa-miR-6500-3p,
hsa-miR-6508-5p, hsa-miR-6510-3p, hsa-miR-6511a-5p, hsa-miR-6511b-5p, hsa-miR-6512-5p, hsa-miR-6513-5p, hsa-miR-6516-3p, hsa-miR-6516-5p, hsa-miR-652-3p, hsa-miR-652-5p, hsa-miR-653-3p, hsa-miR-660-3p, hsa-miR-661, hsa-miR-665, hsa-miR-6727-3p, hsa-miR-6728-5p, hsa-miR-6731-5p, hsa-miR-6732-3p, hsa-miR-6734-3p, hsa-miR-6736-3p, hsa-miR-6741-3p, hsa-miR-6742-3p, hsa-miR-6745, hsa-miR-6747-5p, hsa-miR-6749-3p,
hsa-miR-6752-5p, hsa-miR-6756-3p, hsa-miR-6760-3p, hsa-miR-6764-5p, hsa-miR-6769b-3p, hsa-miR-6772-3p, hsa-miR-6778-3p, hsa-miR-6778-5p, hsa-miR-6779-5p, hsa-miR-6780a-3p, hsa-miR-6780a-5p, hsa-miR-6782-3p, hsa-miR-6783-3p, hsa-miR-6785-5p, hsa-miR-6787-3p, hsa-miR-6788-5p, hsa-miR-6789-3p, hsa-miR-6791-3p, hsa-miR-6792-3p, hsa-miR-6799-5p, hsa-miR-6802-3p, hsa-miR-6807-5p, hsa-miR-6808-5p, hsa-miR-6809-5p, hsa-miR-6811-5p,
hsa-miR-6812-3p, hsa-miR-6817-3p, hsa-miR-6819-3p, hsa-miR-6829-3p, hsa-miR-6832-5p, hsa-miR-6838-5p, hsa-miR-6840-3p, hsa-miR-6842-5p, hsa-miR-6843-3p, hsa-miR-6847-3p, hsa-miR-6848-3p, hsa-miR-6852-5p, hsa-miR-6855-5p, hsa-miR-6859-5p, hsa-miR-6864-3p, hsa-miR-6867-5p, hsa-miR-6868-3p, hsa-miR-6877-3p, hsa-miR-6878-5p, hsa-miR-6879-3p, hsa-miR-6880-5p, hsa-miR-6881-3p, hsa-miR-6882-3p, hsa-miR-6883-5p, hsa-miR-6884-3p,
hsa-miR-6887-3p, hsa-miR-6888-3p, hsa-miR-6890-3p, hsa-miR-6890-5p, hsa-miR-6893-5p, hsa-miR-7-5p, hsa-miR-7106-3p, hsa-miR-7106-5p, hsa-miR-7110-5p, hsa-miR-7111-3p, hsa-miR-7160-5p, hsa-miR-7162-5p, hsa-miR-744-5p, hsa-miR-759, hsa-miR-764, hsa-miR-769-3p, hsa-miR-7703, hsa-miR-7847-3p, hsa-miR-7849-3p, hsa-miR-7852-3p, hsa-miR-7854-3p, hsa-miR-7856-5p, hsa-miR-7975, hsa-miR-7977, hsa-miR-8054,
hsa-miR-8055, hsa-miR-8067, hsa-miR-8079, hsa-miR-8083, hsa-miR-8085, hsa-miR-8087, hsa-miR-8485, hsa-miR-873-5p, hsa-miR-887-5p, hsa-miR-889-3p, hsa-miR-890, hsa-miR-92a-3p, hsa-miR-92b-3p, hsa-miR-939-3p, hsa-miR-940, hsa-miR-95-3p, hsa-miR-95-5p, hsa-miR-98-5p
